Organism: Homo sapiens
Source: GeneSigDB
Tissue: Viral
Study organism: Human
Platform: affy_HG-U95A
Source paper: PMID 12970448, Table1a1

Genes (40):
- ABCB1 (ATP binding cassette subfamily B member 1)
- ABCC4 (ATP binding cassette subfamily C member 4 (PEL blood group))
- AC068446.1
- ATP6V1A (ATPase H+ transporting V1 subunit A)
- BMP6 (bone morphogenetic protein 6)
- CCNA2 (cyclin A2)
- CCNB1 (cyclin B1)
- CCNE1 (cyclin E1)
- CDC5L (cell division cycle 5 like)
- CDC6 (cell division cycle 6)
- CDK1 (cyclin dependent kinase 1)
- DNAJB4 (DnaJ heat shock protein family (Hsp40) member B4)
- EGFR (epidermal growth factor receptor)
- EP300 (EP300 lysine acetyltransferase)
- EREG (epiregulin)
- FGF2 (fibroblast growth factor 2)
- FGF7 (fibroblast growth factor 7)
- FGFR3 (fibroblast growth factor receptor 3)
- GDF10 (growth differentiation factor 10)
- GPC4 (glypican 4)
- GRB2 (growth factor receptor bound protein 2)
- HSPA13 (heat shock protein family A (Hsp70) member 13)
- ID2 (inhibitor of DNA binding 2)
- IGF2R (insulin like growth factor 2 receptor)
- IGFBP5 (insulin like growth factor binding protein 5)
- KDR (kinase insert domain receptor)
- KITLG (KIT ligand)
- MET (MET proto-oncogene, receptor tyrosine kinase)
- PCNA (proliferating cell nuclear antigen)
- PDGFRA (platelet derived growth factor receptor alpha)
- PTGS2 (prostaglandin-endoperoxide synthase 2)
- PTN (pleiotrophin)
- SLC16A7 (solute carrier family 16 member 7)
- SLC1A1 (solute carrier family 1 member 1)
- SLC5A3 (solute carrier family 5 member 3)
- TGFBR1 (transforming growth factor beta receptor 1)
- TNPO1 (transportin 1)
- TNPO3 (transportin 3)
- VEGFA (vascular endothelial growth factor A)
- VPS4B (vacuolar protein sorting 4 homolog B)

Signature: Viral_Radhakrishnan03_48genes
TABLE 1a. Gene and probe designations; subset of genes annotated as cell cycleregulatory proteins in databases supporting GeneSpring gene lists; Upregulated a Gene number from the Institute for Genomic Research. **Appears on list more than once. Multiple probe sets for this gene are present on the DNA array.
